Organism: Mus musculus
Source: Gene Ontology annotations
Aspect: biological process
Evidence codes: IBA biological aspect of ancestor

Genes annotated directly (1):
- Rnf207 (ring finger protein 207): involved in, IBA

Further genes annotated to more specific terms (1):
Tbx2

GO term: regulation of heart looping
Any process that modulates the frequency, rate or extent of heart looping.
Identifier: GO:1901207
Synonyms: regulation of cardiac looping
Parent terms: is a regulation of morphogenesis of an epithelium
Regulates: regulates heart looping
Child terms with annotated genes: negative regulation of heart looping (1)
